Organism: Rattus norvegicus
Source: Reactome, Enrichment Map gene sets
Note: members projected from human orthologs

Genes (32):
Aimp1 Aimp2 Akt3 Crebbp Csf1 Dars1 Eef1e1 Ep300 Eprs1 Gsk3b Hint1 Iars1 Kars1 Kit Kitlg Lars1 Mapk1 Mapk3 Mark3 Mars1 Mitf Qars1 Rars1 Rps6ka1 Sirt1
Sox10 Sumo1 Tbx3 Tnfsf11 Ube2i Wnt3a Xpo1

Pathway: Transcriptional and post-translational regulation of MITF-M expression and activity
Identifier: R-RNO-9856649.1
